thymidine phosphorylase activity
Danio rerio, Gene Ontology annotations

Catalysis of the reaction: thymidine + phosphate = thymine + 2-deoxy-D-ribose 1-phosphate.

Identifier: GO:0009032
Parent terms: is a pyrimidine-nucleoside phosphorylase activity
Aspect: molecular function
Evidence codes: IBA biological aspect of ancestor; IEA electronic annotation

Genes annotated directly (1):
- tymp (thymidine phosphorylase): enables, IEA; IBA
